Organism: Homo sapiens
Source: Enrichr library COVID-19 Related Gene Sets 2021
Set type: gene sets from coronavirus studies: infection signatures, host interactors and screen hits
Resource: https://maayanlab.cloud/covid19/

Genes (25):
- ACAD9 (acyl-CoA dehydrogenase family member 9)
- BCS1L (BCS1 ubiquinol-cytochrome c reductase complex chaperone)
- BRD2 (bromodomain containing 2)
- CHMP2A (charged multivesicular body protein 2A)
- CWC27 (CWC27 spliceosome associated cyclophilin)
- DCAF7 (DDB1 and CUL4 associated factor 7)
- DNAJC11 (DnaJ heat shock protein family (Hsp40) member C11)
- DNAJC19 (DnaJ heat shock protein family (Hsp40) member C19)
- FBL (fibrillarin rRNA 2'-O-methyltransferase)
- GRPEL1 (GrpE like 1, mitochondrial)
- MIB1 (MIB E3 ubiquitin protein ligase 1)
- MRPS2 (mitochondrial ribosomal protein S2)
- MRPS25 (mitochondrial ribosomal protein S25)
- MRPS27 (mitochondrial ribosomal protein S27)
- NARS2 (asparaginyl-tRNA synthetase 2, mitochondrial)
- NDUFAF1 (NADH:ubiquinone oxidoreductase complex assembly factor 1)
- NDUFB9 (NADH:ubiquinone oxidoreductase subunit B9)
- PITRM1 (pitrilysin metallopeptidase 1)
- PRIM2 (DNA primase subunit 2)
- SEPSECS (Sep (O-phosphoserine) tRNA:Sec (selenocysteine) tRNA synthase)
- SLC30A9 (solute carrier family 30 member 9)
- SLC35B1 (solute carrier family 35 member B1)
- TARS2 (threonyl-tRNA synthetase 2, mitochondrial)
- TBCA (tubulin folding cofactor A)
- TOMM70 (translocase of outer mitochondrial membrane 70)

Gene list: 26 Negative hits from CRISPR screen from Hoffmann et al. (PMID 32935098) in Huh-7.5 cells at 33 deg C
Study: PMID:32935098
